Disease: intellectual disability, short stature, facial anomalies, and joint dislocations
Species: Homo sapiens
Database: GenCC gene-disease validity submissions
Identifier: MONDO:0011651

Genes (1):
- FBXL3 (F-box and leucine rich repeat protein 3): limited (autosomal recessive, Ambry Genetics); strong (autosomal recessive, PanelApp Australia) PMID:30481285
